Organism: Homo sapiens
Source: Enrichr library GO Biological Process 2026
Set type: genes annotated to a Gene Ontology biological process
Resource: http://www.geneontology.org/

Genes (9):
AACS, ACAT1, ACSS3, ADHFE1, HMGCL, HMGCLL1, HMGCS2, OXCT1, OXCT2

Gene set: Ketone Body Metabolic Process (GO:1902224)
